Organism: Drosophila melanogaster
Source: Alliance of Genome Resources curated wild-type expression

Genes expressed here (12):
- zfh1 (Zn finger homeodomain 1): (embryonic stage 16, immunohistochemistry) PMID:18296030; (embryonic stage 14, immunohistochemistry) PMID:18296030; 2 more
- mirr (mirror): (embryonic stage 14, in situ reporter) PMID:18296030; (embryonic stage 15, in situ reporter) PMID:18296030; 2 more
- svp (seven up): (embryonic stage 16, in situ reporter) PMID:18296030; (embryonic stage 13, in situ reporter) PMID:18296030; 2 more
- CG5080 (uncharacterized protein): (embryonic stage 12, RNA in situ) PMID:18296030; (embryonic stage 14, RNA in situ) PMID:18296030; 5 more
- hkb (huckebein): (embryonic stage 11, in situ reporter) PMID:18296030; (embryonic stage 14, in situ reporter) PMID:18296030; 5 more
- loco (locomotion defects): (embryonic stage 17, in situ reporter) PMID:8033206; (embryonic stage 14, in situ reporter) PMID:8033206; 3 more
- pnt (pointed): (embryonic stage, in situ reporter) PMID:8033206
- cas (castor): (embryonic stage 16, immunohistochemistry) PMID:18296030; (embryonic stage 14, immunohistochemistry) PMID:18296030; 2 more
- repo (reversed polarity): (embryonic stage, immunohistochemistry) PMID:7768175
- CG3168 (uncharacterized protein): (embryonic stage 16, RNA in situ) PMID:18296030; (embryonic stage 15, RNA in situ) PMID:18296030; 1 more
- moody (moody): (embryonic stage 15, RNA in situ) PMID:18296030; (embryonic stage 16, RNA in situ) PMID:18296030; 2 more
- zyd (zydeco): (embryonic stage 16, RNA in situ) PMID:18296030; (embryonic stage 13, RNA in situ) PMID:18296030; 2 more

Further genes annotated to more specific terms (2):
Dll, gcm

Structure: larval A-subperineurial glial cell
A large subperineural glial cell of the embryo or larva that lies anterior to the anterior segment border and anterior commissure and medial to the longitudinal connective in each abdominal and thoracic neuromere, (Klambt and Goodman, 1991; Ito et al., 1995). It sends a process to the dorsoventral channel (Ito et al., 1995). These cells have different neuroblasts of origin in different neuromeres (Beckervordersandforth et al., 2008).
Identifier: FBbt:00001259
Synonyms: A subperineurial glial cell; A-SPG
Parent terms: is a embryonic/larval CNS subperineurial glial cell; part of larval ventral nerve cord
Child terms with annotated genes: larval brain A-subperineurial glial cell (1); larval thoracic A-subperineurial glial cell (2); larval abdominal A-subperineurial glial cell (1)
